Gene list: periventricular stratum of r7Co
Species: Mus musculus
Database: Enrichr library Allen Brain Atlas
Set type: genes expressed above or below the brain average in a brain structure
Resource: http://www.brain-map.org/

Up-regulated or higher (301):
Abca4, Acaa2, Acacb, Acadsb, Ace, Acot12, Adam2, Adam29, Adamts1, Adcy10, Adcy7, Adgrf3, Agpat2, Alpk1, Alpl, Alx3, Ankrd60, Anxa9, Ap1s2, Aqp5, Armc2, Arpc1b, Atp11a, Bdh2, Bgn,
Bmx, Brs3, Bst1, Bub1, C12ORF60, C17ORF97, C1ORF228, C21ORF62, C2ORF40, C5ar1, C6ORF165, C8ORF82, Cab39l, Caps2, Card9, Casp9, Casq1, Cblc, Cc2d1b, Ccdc157, Ccdc54, Ccl20, Cd48, Cd74, Cd82,
Cdc25a, Cdc42bpg, Cdh3, Cdkl4, Cep70, Cfap263, Cfap65, Chlsn, Chrac1, Chrna9, Ckap2, Cldn1, Cldn2, Clec12a, Clec4n, Cnot2, Ccr4, Col4a4, Col9a3, Cp, Cpsf4, Creb5, Crtap, Cst5, Ctla4,
Ctnna1, CYP4F22, Cysltr1, DAZ2, Dennd4c, Dhx40, Dnajb9, Dnajc19, Dnajc3, Dpy19l4, Dram2, Dsg1a, Dtymk, Eda2r, Efemp1, Efs, Eif2a, Elmo3, Emp1, Enam, Eng, Enpp2, Epas1, Ephx1, Ercc3,
Etv2, F11r, Fads2, Fam110c, Fam161a, Fancm, Fbn1, Fbxo5, Fgfrl1, Fmo5, Fndc3b, Folr1, Foxd1, Frmpd1, Fzd2, Fzd4, Gc, Gen1, Ggn, Gja4, Gng5, Gosr1, Gp1ba, Gpr119, Guca2a,
Heca, Heph, Hnf4a, Hoxa9, Hoxb2, Hoxd8, Hpdl, Htr2b, Id1, Il6, Impg2, Ino80c, Irf1, Itgb8, Itih2, Kank2, Kdelr2, Kl, Klhdc8b, Krt5, Ldaf1, Lgals3bp, Lif, LOC81691, Lpar3,
Lrp10, Lrp5, Lvrn, Lypd3, Mapk1ip1l, Marchf3, Mcoln3, Med4, Mgmt, Mgp, Miga1, Mlf1, Mmp14, Mmp2, Mmp28, Mmut, Morc4, Mr1, Mms19, Msx1, Mxra8, Mybl1, Myo1h, Naaa, Naaladl2,
Ncr1, Ndp, Nedd1, Nell1, Nemp2, Neu4, Nfya, Nid2, Nme8, Notch2, Nrm, Ooep, OR11L1, Or2t1, Or52d1, Otx2, Parva, Pate2, Pbxip1, Pcolce, Phldb2, Phpt1, Pkn3, Pla2g12a, Plekhg2,
Plin4, Pole2, Ppfibp2, Pkd2, Prlr, Prpf4, Prps1l1, Prrg3, Ptgfr, Ptprh, Rap2c, Rasip1, Rbp1, Reg3a, Reg4, Rilp, RNASET2, Robo4, Rps27l, Rtel1, S1pr4, SAA2-SAA4, Scarf1, Scx, Sema3b,
Serpinb13, Serpinh1, Wbp4, Sgk2, Shc4, Siglec1, Slc16a8, Slc16a9, Slc22a14, Slc24a5, Nat2, Slc40a1, Slc4a5, Snx8, Sod3, Sorbs3, Sostdc1, Spag6, Spast, Spg11, Sspo, Stard6, Steap1, Steap4, Stil,
Stk4, Sumo3, Svep1, Tada2a, TAS2R10, TAS2R41, Tax1bp3, Tbata, Tbc1d1, Tbc1d9, Tcf21, Tcn2, Tcp11x2, Tex12, Thbd, Ticam1, Timp3, Tktl1, Tlr1, Tlx1, Tmem232, Tmem237, Tmem72, Tmem95, Tnfrsf1a,
Lcp1, TP53BP2, Trpm3, Trpv4, Tspo, Tssk3, Tube1, Uaca, Ubxn10, Unc13d, Upk3b, Vcam1, Wdr86, Wfdc2, Wfikkn2, Wls, Xpa, Zan, Zcchc4, Zfp217, Zfp488, Zfyve26, Zkscan2, ZNF454, ZNF658,
ZNF764

Down-regulated or lower (300):
Aatf, Abhd12, Abr, Actr8, Adam15, Add2, Aimp1, Aip, Akap11, Ank3, Ap3b2, Hap1, Arl4c, Arrb2, Ascl1, Astn1, Atp11b, Atp13a2, Atp6v1b2, Atp8a1, Atp8b2, Atxn10, Atxn2l, Bbs4, Bex1,
Birc6, Bmf, Brd1, Bzw1, C19ORF66, C4ORF46, C5ORF42, Cacna1e, Cacna2d1, Cacnb2, Cadm1, Camk2b, Cbln2, Cct7, Cdc50a, Cdh10, Cdh13, Cdh8, Celf4, Celsr3, Cend1, Cep170, Cer1, Cgref1, Chd5,
Chfr, Chuk, Clcn3, Cnnm1, Cops6, Copz1, Csmd3, Ctns, Cxcl2, Cyfip2, Dbn1, Dbr1, Dcaf7, Dctn4, Ddx39b, Dhx9, Disp2, Dnajc21, Dnajc6, Dohh, Donson, Dus3l, Dusp7, Dym, Dynlrb1,
E2f3, Eif3h, Eprs1, Erc2, Etnk1, Evl, Exoc3, Faim2, Fam117b, Fbxw11, Fga, Fkbp3, Flot2, Fry, Fstl5, Fyb1, G3bp2, Gabrb2, Gap43, Glyr1, Gnao1, Gng4, Got1, Gpm6a, Gpr171,
Gprasp1, Gps1, Gramd1a, Grb2, Gria3, Grid1, Grik5, Grip1, Herc1, Hnrnpd, Hprt1, Idh3g, Il1rapl1, Ip6k1, Ip6k2, Ipo4, Ipo9, Kat8, Kbtbd4, KIAA1467, Kidins220, Klhdc2, Kpnb1, L3mbtl1, Ldb1,
Lhfpl4, Lmod3, Lmtk3, LOC728392, Lrrc7, Lss, Lyrm4, Madd, Magee1, Man1b1, Map2k1, Mapk8ip3, Mapre3, Mapt, Marchf6, Matk, Mdh2, Med12l, Mfn2, Morf4l1, Mrpl50, Mttp, Myef2, Ncald, Nedd8,
Nicn1, Nin, Nlgn3, Nop56, Noto, Npdc1, Nr1i2, Nsfl1c, Nsg1, Nudcd1, Ogfod1, Olfm2, Or4q3, P4htm, Pacsin1, Pcdha7, Pcsk1, Pcsk1n, Pdp1, Pdpk1, Pdxk, Pex6, Phf12, Phyhipl, Pi4ka,
Pitx1, Pja1, Pja2, Plcd3, Pnma8b, Polr3b, Ppp1r14c, Ppp1r1a, Ppp1r26, Prkacb, Prkar1a, Prkar1b, Prkar2b, Prkce, Prrc2b, Psd, Psma5, Ptchd1, Ptdss1, Ptp4a3, Ptprn, Ptprs, Rab11fip3, Rab2a, Rab3gap1,
Rab6a, Rap1gap, Rasgrf2, Reep2, Rere, Retreg2, Snurf, Rpap3, Rpl17, Rtn1, Scg5, Scn2a, Scn2b, Sdf4, Secisbp2, Selenok, Selenow, Serinc1, Sez6l, Sf3a3, Sgsm1, Shc3, Sim2, Slc33a2, Slc39a10,
Slc9a6, Slf2, Slitrk1, Slitrk3, Smarca1, Snapin, Snrpn, Snx3, Sox12, Spats2l, Spock2, Spryd3, Srsf3, St8sia3, Stard3nl, Stard7, Stmn2, Strap, Sub1, Sult4a1, Sumo1, Sv2a, Svop, Syn1, Syn2,
Syngr1, Synj2bp, Syp, Tafa5, Tcea2, Tceal6, Tlcd3b, Tmeff2, Tmem179, Tmem183a, Tmem201, Tmem79, Tnfaip8l1, Tpd52l2, Trim44, Trit1, Trmt1, Trp53bp1, Tspan7, Ttc1, Ttc14, Tub, Tubb3, Uba2, Ube2k,
Ube2o, Uchl1, Uhmk1, Upf3a, Uqcrc2, Uqcrfs1, Usp22, Usp29, Usp30, Vamp5, Vgf, Vps33a, Vstm2b, Wdfy3, Ylpm1, Ywhag, Zc3h11a, Zcchc18, Zdbf2, Zdhhc17, Zfp512b, Zfp93, Zmym3, ZNF780A, ZNF804B
